Waardenburg syndrome type 3
Homo sapiens, GenCC gene-disease validity submissions

Identifier: MONDO:0007862

Genes (1):
- PAX3 (paired box 3): limited (autosomal recessive, Ambry Genetics); strong (autosomal recessive, Labcorp Genetics (formerly Invitae)) PMID:7726174 PMID:8447316; supportive (autosomal dominant, Orphanet) PMID:7726174 PMID:8447316
